# nucleotide catabolic process

Organism: Caenorhabditis elegans
Source: Gene Ontology annotations
Aspect: biological process
Evidence codes: IEA electronic annotation

The chemical reactions and pathways resulting in the breakdown of nucleotides, any nucleoside that is esterified with (ortho)phosphate or an oligophosphate at any hydroxyl group on the glycose moiety; may be mono-, di- or triphosphate; this definition includes cyclic-nucleotides (nucleoside cyclic phosphates).

Genes annotated directly (1):
- upp-1 (Uridine and thymidine phosphorylase): involved in, IEA

Further genes annotated to more specific terms (34):
pgk-1, ipgm-1, hxk-2, hap-1, pyk-2, ntp-1, ntfc-1, pde-2, pde-4, ndx-9, sahd-1, gpd-3, pfk-1.2, gpd-1, pyk-1, tpi-1, nth-1, gpi-1, ndx-4, uda-1, mig-23, gpd-2, aldo-2, hxk-3, apy-1,
hxk-1, hint-1, C50D2.7, aldo-1, tir-1, gpd-4, Y92H12BL.5, enol-1, pfk-1.1

Identifier: GO:0009166
Synonyms: nucleotide breakdown; nucleotide catabolism; nucleotide degradation
Parent terms: is a nucleotide metabolic process; is a nucleoside phosphate catabolic process
Child terms with annotated genes: purine nucleotide catabolic process (28); pyrimidine nucleotide catabolic process (5); deoxyribonucleoside triphosphate catabolic process (2); cyclic nucleotide catabolic process (2); ribonucleotide catabolic process (27); diadenosine polyphosphate catabolic process (2); pyridine nucleotide catabolic process (21)
